Organism: Homo sapiens
Source: Gene Ontology annotations
Aspect: biological process
Evidence codes: IBA biological aspect of ancestor; IDA direct assay; IEA electronic annotation; IEP expression pattern; IMP mutant phenotype; ISS sequence or structural similarity

Genes annotated directly (7):
- NELFB (negative elongation factor complex member B): involved in, ISS; IBA; IEA
- SOX21 (SRY-box transcription factor 21): involved in, IDA PMID:20876214
- PSMD11 (proteasome 26S subunit, non-ATPase 11): involved in, IMP PMID:22972301
- FOXO4 (forkhead box O4): involved in, IMP PMID:22972301
- EPCAM (epithelial cell adhesion molecule): involved in, IMP PMID:19785009
- HMGA2 (high mobility group AT-hook 2): involved in, IEP PMID:17078040
- GPM6A (glycoprotein M6A): involved in, IDA PMID:19298174

Genes annotated directly: involved in, ISS; IEA (15):
SETD6, PUM1, DNMT3L, SETD2, SMAD1, BMP4, JARID2, ELL3, METTL5, ZNF281, SMAD5, KIT, OSR1, MTF2, EPOP

Genes annotated directly: involved in, ISS (4):
BMPR1A, BMPR2, PAX2, SMAD9

Genes annotated directly: involved in, IEA (9):
BGLAP, ESR1, LIN28A, PDX1, PHF19, PHF5A, SFRP1, SOX10, ZIC3

Further genes annotated to more specific terms (78):
- LMBR1L (limb development membrane protein 1 like)
- SNAI2 (snail family transcriptional repressor 2)
- GREM1 (gremlin 1, DAN family BMP antagonist)
- SIX1 (SIX homeobox 1)
- CTNNB1 (catenin beta 1)
- ACE (angiotensin I converting enzyme)
- GSC (goosecoid homeobox)
- UFL1 (UFM1 specific ligase 1)
- MLLT3 (MLLT3 super elongation complex subunit)
- TBX2 (T-box transcription factor 2)
- SRF (serum response factor)
- REST (RE1 silencing transcription factor)
- CORO1C (coronin 1C)
- PHACTR4 (phosphatase and actin regulator 4)
- PEF1 (penta-EF-hand domain containing 1)
- MSI2 (musashi RNA binding protein 2)
- SP7 (Sp7 transcription factor)
- TCOF1 (treacle ribosome biogenesis factor 1)
- MYOCD (myocardin)
- NRTN (neurturin)
- CUL1 (cullin 1)
- PHOX2B (paired like homeobox 2B)
- SOX9 (SRY-box transcription factor 9)
- FRZB (frizzled related protein)
- WNT8A (Wnt family member 8A)
- JAG1 (jagged canonical Notch ligand 1)
- RBX1 (ring-box 1)
- MIR346 (microRNA 346)
- KBTBD8 (kelch repeat and BTB domain containing 8)
- PDCD6 (programmed cell death 6)
- HAND2 (heart and neural crest derivatives expressed 2)
- SEMA3A (semaphorin 3A)
- FBXL17 (F-box and leucine rich repeat protein 17)
- OTUD5 (OTU deubiquitinase 5)
- FN1 (fibronectin 1)
- TAPT1 (transmembrane anterior posterior transformation 1)
- EDN1 (endothelin 1)
- EDNRA (endothelin receptor type A)
- CYP26C1 (cytochrome P450 family 26 subfamily C member 1)
- FGFR2 (fibroblast growth factor receptor 2)
- TP53 (tumor protein p53)
- NRP1 (neuropilin 1)
- FGF2 (fibroblast growth factor 2)
- NOLC1 (nucleolar and coiled-body phosphoprotein 1)
- ECE2 (endothelin converting enzyme 2)
- NRG1 (neuregulin 1)
- RBPJ (recombination signal binding protein for immunoglobulin kappa J region)
- NOTCH1 (notch receptor 1)
- CDH2 (cadherin 2)
- MEOX1 (mesenchyme homeobox 1)
- HOXB4 (homeobox B4)
- SOX8 (SRY-box transcription factor 8)
- SHH (sonic hedgehog signaling molecule)
- FOLR1 (folate receptor alpha)
- GFAP (glial fibrillary acidic protein)
- CDC42 (cell division cycle 42)
- TGFB2 (transforming growth factor beta 2)
- SEMA3C (semaphorin 3C)
- GDNF (glial cell derived neurotrophic factor)
- FGF12 (fibroblast growth factor 12)
- RADIL (Rap associating with DIL domain)
- SEMA3F (semaphorin 3F)
- PTPRC (protein tyrosine phosphatase receptor type C)
- EEF1AKMT4-ECE2 (EEF1AKMT4-ECE2 readthrough)
- HTR2B (5-hydroxytryptamine receptor 2B)
- SKP1 (S-phase kinase associated protein 1)
- LRP6 (LDL receptor related protein 6)
- PITX2 (paired like homeodomain 2)
- TBX1 (T-box transcription factor 1)
- NRP2 (neuropilin 2)
- SEMA3D (semaphorin 3D)
- TBXT (T-box transcription factor T)
- ARB2A (ARB2 cotranscriptional regulator A)
- KLHL12 (kelch like family member 12)
- ERBB4 (erb-b2 receptor tyrosine kinase 4)
- BATF (basic leucine zipper ATF-like transcription factor)
- WNT7A (Wnt family member 7A)
- MEF2C (myocyte enhancer factor 2C)

GO term: stem cell differentiation
The process in which a relatively unspecialized cell acquires specialized features of a stem cell. A stem cell is a cell that retains the ability to divide and proliferate throughout life to provide progenitor cells that can differentiate into specialized cells.
Identifier: GO:0048863
Parent terms: is a cell differentiation
Child terms with annotated genes: cardioblast differentiation (12); neural crest cell differentiation (52); stem cell development (44); stem cell fate commitment (5); hematopoietic stem cell differentiation (10); squamous basal epithelial stem cell differentiation involved in prostate gland acinus development (1); mesenchymal stem cell differentiation (2)
